EMS(WBbt:0006876)
Caenorhabditis elegans, WormEnrichr library Anatomic Associations WormBase 2018

Set type: genes associated with an anatomical structure

Genes (19):
spat-1 klp-16 mrg-1 ooc-5 plp-1 med-2 cyb-3 scc-1 ftt-2 oma-1 gpa-16 par-6 nhr-2 wrm-1 mes-3 inx-3 med-1 spn-4 sun-1
